negative regulation of substrate adhesion-dependent cell spreading
Rattus norvegicus, Gene Ontology annotations

Any process that stops, prevents or reduces the frequency, rate or extent of substrate adhesion-dependent cell spreading.

Identifier: GO:1900025
Synonyms: down regulation of cell spreading during cell substrate adhesion; down regulation of substrate adhesion dependent cell spreading; negative regulation of cell spreading during cell substrate adhesion; negative regulation of substrate adhesion dependent cell spreading
Parent terms: is a negative regulation of cell-substrate adhesion; is a regulation of substrate adhesion-dependent cell spreading
Regulates: negatively regulates substrate adhesion-dependent cell spreading
Aspect: biological process
Evidence codes: IBA biological aspect of ancestor; IDA direct assay; IEA electronic annotation; IMP mutant phenotype; ISO sequence orthology; ISS sequence or structural similarity

Genes annotated directly (8):
- Actn4 (actinin alpha 4): involved in, ISO
- Ap1ar (adaptor-related protein complex 1 associated regulatory protein): acts upstream of or within, ISO | involved in, IEA
- Bcar1 (BCAR1 scaffold protein, Cas family member): involved in, IMP PMID:15817476
- Efna5 (ephrin A5): acts upstream of or within, ISO
- Gbp1 (guanylate binding protein 1): involved in, ISO
- Kank1 (KN motif and ankyrin repeat domains 1): involved in, ISO
- Postn (periostin): involved in, IDA PMID:15381649
- Tacstd2 (tumor-associated calcium signal transducer 2): involved in, ISS; IBA; ISO

Genes annotated directly: involved in, IEA; ISO (7):
Fbln1, Dmtn, Meltf, Rcc2, Spry4, Itgb1bp1, Coro1c
